# increased apoptosis in primordial germ cell

Organism: Xenopus laevis
Source: Xenbase phenotype annotations

An increased occurrence of apoptotic process in primordial germ cell.

Genes whose perturbation gives this phenotype (1):
- nanos1.L (nanos homolog 1 L homeolog): morpholino injection PMID:22399685

Identifier: XPO:0134051
